Organism: Mus musculus
Source: miEAA, NPInter mature

microRNAs (1):
- mmu-miR-290a-5p

microRNA set: Gm22748
